Organism: Homo sapiens
Source: Gene Ontology annotations
Aspect: biological process
Evidence codes: ISS sequence or structural similarity

Shown not to apply (1):
- TGFBR1 (transforming growth factor beta receptor 1): involved in, ISS

GO term: proepicardium development
The progression of the proepicardium from its formation to the mature structure. The proepicardium is an outpouching of the septum transversum.
Identifier: GO:0003342
Parent terms: is a mesenchyme development; part of septum transversum development
